Unfavorable prognostic genes in Breast Invasive Carcinoma (validation)
Homo sapiens, Human Protein Atlas

Genes (88):
- ACAT2 (acetyl-CoA acetyltransferase 2): (potential, p 2.34e-5)
- ADK (adenosine kinase): (validated, p 4.44e-5)
- AIRIM (AFG2 interacting ribosome maturation factor): (potential, p 3.21e-4)
- ALG5 (ALG5 dolichyl-phosphate beta-glucosyltransferase): (potential, p 2.78e-4)
- ANKRD46 (ankyrin repeat domain 46): (potential, p 4.15e-4)
- APTX (aprataxin): (potential, p 4.78e-4)
- ASH2L (ASH2 like, histone lysine methyltransferase complex subunit): (potential, p 2.09e-4)
- BBS10 (Bardet-Biedl syndrome 10): (potential, p 9.03e-5)
- BEX4 (brain expressed X-linked 4): (potential, p 1.21e-4)
- C12orf43 (chromosome 12 open reading frame 43): (potential, p 2.19e-4)
- CASP8AP2 (caspase 8 associated protein 2): (potential, p 7.14e-4)
- CENPQ (centromere protein Q): (potential, p 2.60e-4)
- CHODL (chondrolectin): (potential, p 4.81e-4)
- COQ5 (coenzyme Q5, methyltransferase): (potential, p 3.72e-4)
- CWC27 (CWC27 spliceosome associated cyclophilin): (potential, p 7.75e-4)
- DCTD (dCMP deaminase): (potential, p 2.87e-4)
- DCTN2 (dynactin subunit 2): (potential, p 3.38e-4)
- DNAJC8 (DnaJ heat shock protein family (Hsp40) member C8): (potential, p 9.79e-5)
- ECH1 (enoyl-CoA hydratase 1): (potential, p 4.54e-5)
- EIF1B (eukaryotic translation initiation factor 1B): (potential, p 8.64e-4)
- EIF3I (eukaryotic translation initiation factor 3 subunit I): (potential, p 2.96e-4)
- ERI3 (ERI1 exoribonuclease family member 3): (potential, p 3.15e-5)
- FIS1 (fission, mitochondrial 1): (potential, p 3.73e-4)
- FREM2 (FRAS1 related extracellular matrix 2): (potential, p 1.27e-4)
- GCAT (glycine C-acetyltransferase): (potential, p 3.15e-4)
- GOLT1B (golgi transport 1B): (potential, p 2.91e-4)
- HEY2 (hes related family bHLH transcription factor with YRPW motif 2): (potential, p 5.01e-5)
- HSF2 (heat shock transcription factor 2): (potential, p 3.01e-4)
- IGFBP7 (insulin like growth factor binding protein 7): (potential, p 5.81e-4)
- KTN1 (kinectin 1): (potential, p 7.21e-4)
- LGR5 (leucine rich repeat containing G protein-coupled receptor 5): (potential, p 5.99e-5)
- MED19 (mediator complex subunit 19): (potential, p 5.80e-4)
- MED27 (mediator complex subunit 27): (potential, p 2.11e-4)
- MED4 (mediator complex subunit 4): (potential, p 7.10e-4)
- MRPL22 (mitochondrial ribosomal protein L22): (potential, p 1.98e-5)
- MRPS35 (mitochondrial ribosomal protein S35): (potential, p 2.32e-4)
- NDFIP2 (Nedd4 family interacting protein 2): (potential, p 4.09e-4)
- NDUFS4 (NADH:ubiquinone oxidoreductase subunit S4): (potential, p 1.37e-4)
- NIPSNAP3A (nipsnap homolog 3A): (potential, p 4.29e-4)
- NUP37 (nucleoporin 37): (potential, p 9.42e-4)
- OCIAD1 (OCIA domain containing 1): (potential, p 3.59e-4)
- OPRL1 (opioid related nociceptin receptor 1): (potential, p 5.72e-4)
- OSTM1 (osteoclastogenesis associated transmembrane protein 1): (potential, p 4.14e-5)
- PAIP1 (poly(A) binding protein interacting protein 1): (potential, p 7.11e-4)
- PCMT1 (protein-L-isoaspartate (D-aspartate) O-methyltransferase): (validated, p 5.23e-4)
- PDE5A (phosphodiesterase 5A): (potential, p 3.93e-4)
- PDSS2 (decaprenyl diphosphate synthase subunit 2): (validated, p 3.29e-6)
- PEX3 (peroxisomal biogenesis factor 3): (potential, p 1.90e-4)
- PNPLA8 (patatin like domain 8, phospholipase A2): (potential, p 9.54e-4)
- PPEF1 (protein phosphatase with EF-hand domain 1): (potential, p 2.88e-4)
- PPIH (peptidylprolyl isomerase H): (potential, p 2.12e-4)
- PPIL4 (peptidylprolyl isomerase like 4): (potential, p 5.50e-6)
- PRPSAP2 (phosphoribosyl pyrophosphate synthetase associated protein 2): (potential, p 9.22e-4)
- PSMB6 (proteasome 20S subunit beta 6): (potential, p 2.58e-4)
- PSMD10 (proteasome 26S subunit, non-ATPase 10): (validated, p 4.73e-4)
- PTPRQ (protein tyrosine phosphatase receptor type Q): (potential, p 8.09e-4)
- PVALB (parvalbumin): (potential, p 2.70e-4)
- RAB27B (RAB27B, member RAS oncogene family): (potential, p 6.26e-4)
- RAC1 (Rac family small GTPase 1): (potential, p 2.03e-4)
- RAD1 (RAD1 checkpoint DNA exonuclease): (potential, p 1.25e-5)
- RAP1GDS1 (Rap1 GTPase-GDP dissociation stimulator 1): (potential, p 7.91e-4)
- RARS2 (arginyl-tRNA synthetase 2, mitochondrial): (potential, p 3.84e-4)
- RBBP4 (RB binding protein 4, chromatin remodeling factor): (potential, p 9.68e-4)
- RIC8A (RIC8 guanine nucleotide exchange factor A): (potential, p 8.56e-4)
- RNF5 (ring finger protein 5): (potential, p 2.10e-4)
- SCOC (short coiled-coil protein): (potential, p 2.49e-4)
- SDHAF1 (succinate dehydrogenase complex assembly factor 1): (potential, p 8.89e-5)
- SDHB (succinate dehydrogenase complex iron sulfur subunit B): (potential, p 2.39e-4)
- SFPQ (splicing factor proline and glutamine rich): (potential, p 4.84e-4)
- SLC25A11 (solute carrier family 25 member 11): (potential, p 7.15e-4)
- SPCS1 (signal peptidase complex subunit 1): (potential, p 6.94e-4)
- SRA1 (steroid receptor RNA activator 1): (potential, p 8.48e-4)
- SSBP2 (single stranded DNA binding protein 2): (potential, p 6.92e-4)
- STOML2 (stomatin like 2): (potential, p 4.46e-4)
- TAB2 (TGF-beta activated kinase 1 (MAP3K7) binding protein 2): (potential, p 6.18e-5)
- TACO1 (translational activator of cytochrome c oxidase I): (potential, p 7.53e-4)
- TAF7 (TATA-box binding protein associated factor 7): (potential, p 2.11e-4)
- TCF21 (transcription factor 21): (potential, p 3.84e-4)
- TRAPPC3 (trafficking protein particle complex subunit 3): (potential, p 3.12e-4)
- TSPYL4 (TSPY like 4): (potential, p 4.38e-4)
- TTC33 (tetratricopeptide repeat domain 33): (potential, p 7.54e-4)
- TXNDC16 (thioredoxin domain containing 16): (potential, p 8.99e-5)
- UBE2D2 (ubiquitin conjugating enzyme E2 D2): (potential, p 3.50e-5)
- UQCRC1 (ubiquinol-cytochrome c reductase core protein 1): (potential, p 1.42e-4)
- WDR25 (WD repeat domain 25): (potential, p 2.93e-4)
- YWHAE (tyrosine 3-monooxygenase/tryptophan 5-monooxygenase activation protein epsilon): (potential, p 3.76e-4)
- ZNF410 (zinc finger protein 410): (potential, p 6.41e-5)
- ZNF627 (zinc finger protein 627): (potential, p 7.30e-4)
